# positive regulation of microglial cell migration

Organism: Macaca mulatta
Source: Gene Ontology annotations
Aspect: biological process
Evidence codes: IEA electronic annotation

Any process that activates or increases the frequency, rate or extent of microglial cell migration.

Genes annotated directly (3):
- CX3CL1 (C-X3-C motif chemokine ligand 1): involved in, IEA
- CSF1 (colony stimulating factor 1): involved in, IEA
- TREM2 (triggering receptor expressed on myeloid cells 2): involved in, IEA

Identifier: GO:1904141
Synonyms: up regulation of microglial cell migration; up-regulation of microglial cell migration; upregulation of microglial cell migration
Parent terms: is a positive regulation of glial cell migration; is a regulation of microglial cell migration; is a positive regulation of macrophage migration
Regulates: positively regulates microglial cell migration
